Organism: Homo sapiens
Source: miEAA, miRBase Seed family mature

microRNAs (1):
hsa-miR-4795-5p

microRNA set: GAAGUGG
